# blood platelet disease

Organism: Rattus norvegicus
Source: Alliance of Genome Resources disease annotations
Evidence codes: IEA electronic annotation

A blood coagulation disease that is characterized by an abnormal increase or decrease in platelets or platelet dysfunction.

Associated genes (7):
- Cd36 (CD36 molecule): implicated via orthology, IEA based on CD36 (Hsa)
- Ephb2 (Eph receptor B2): implicated via orthology, IEA based on EPHB2 (Hsa)
- Fli1 (Fli-1 proto-oncogene, ETS transcription factor): implicated via orthology, IEA based on FLI1 (Hsa)
- Gp6 (glycoprotein 6): implicated via orthology, IEA based on GP6 (Hsa)
- Itgb3 (integrin subunit beta 3): implicated via orthology, IEA based on ITGB3 (Hsa)
- Tbxa2r (thromboxane A2 receptor): implicated via orthology, IEA based on TBXA2R (Hsa)
- Tpm4 (tropomyosin 4): implicated via orthology, IEA based on TPM4 (Hsa)

Further genes annotated to more specific terms (167):
Abcc2 Actb Actn1 Adamts13 Alb Ankrd26 Ap3b1 Ap3d1 Arpc1b Bloc1s1 Bloc1s2 Bloc1s3 Bloc1s4 Bloc1s5 Bloc1s6 Brip1 C1galt1c1 C3 Calr Ccl12 Ccl2 Ccl5 Ccz1 Cd40 Cd40lg
Cd46 Cd46l1 Cd86 Cfb Cfh Cfhr1 Cfhr2l1 Cfi Cpb2 Cxcr4 Cycs Cycs-ps9 Cycsl2 Cycsl3 Cyct Dbr1 Dnmt3a Dnmt3b Dock7 Dpyd Dtnbp1 Elane Etv6 F2 F3
F7 F8 Fas Fcgr2a Fcgr2al1 Fcgr2b Fcgr3a Fez1 Fez2 Fga Fgg Fyb1 Gale Gata1 Gfi1b Gne Gp1ba Gp1bb Gp9 Gstm1 Gstm2 Hp Hps1 Hps3 Hps4
Hps5 Hps6 Ifnl3 Ikzf5 Il10 Il18 Il1a Il1b Il1rl1 Il1rn Il2 Il4 Il6 Itga2 Itga2b Itpa Jak2 Jam3 Kxd1 Lyst Mastl Mbl2 Mir130a Mir409 Mpl
Mthfr Myb Myh10 Myh11 Myh14 Myh9 Nbeal2 Nos2 Nos3 Orai1 P2ry12 Pecam1 Pf4 Pla2g7 Plat Plau Proc Ptpn22 Ptprj Rab27a Rab27b Rab38 Rabggta Rap1b Rasgrp2
Rbm8a RT1-B RT1-Bb RT1-Db1 RT1-Db2 Sall4 Serpine1 Sh2b3 Slc7a11 Slfn14 Snapin Src Stim1 Stt3b Tfpi Tgfb1 Thbd Thpol1 Tnf Tuba1a Tuba1a-ps1 Tuba1b Tuba1c Tuba3a Tuba3b
Tuba4a Tuba8 Tubal3 Tubb1 Tubb2a Tubb2b Tubb3 Tubb4a Tubb4b Tubb5 Tubb6 Vcam1 Vps33a Vwf Was Zrsr2 Zrsr2-ps1

Identifier: DOID:2218
Synonyms: blood platelet disorder; blood platelet disorders; platelet disorder; platelet-type bleeding disorder; thrombocytopathy
Parent terms: is a hemorrhagic disease
Child terms with annotated genes: Stormorken syndrome (2); MYH-9 related disease (4); platelet-type bleeding disorder 16 (2); platelet-type bleeding disorder 8 (1); gray platelet syndrome (2); platelet-type bleeding disorder 10 (2); platelet-type bleeding disorder 17 (1); Quebec platelet disorder (1); platelet-type bleeding disorder 18 (1); platelet-type bleeding disorder 15 (1); platelet-type bleeding disorder 20 (1); platelet-type bleeding disorder 11 (1); immunodeficiency 71 (1); X-linked dyserythropoietic anemia (1); von Willebrand's disease (7); thrombocytopenia (127); Bernard-Soulier syndrome (4); Glanzmann thrombasthenia 1 (3); platelet storage pool deficiency (27); thrombocytosis (13)
